# defense response to virus

Organism: Caenorhabditis elegans
Source: Gene Ontology annotations
Aspect: biological process
Evidence codes: IBA biological aspect of ancestor; IMP mutant phenotype

Reactions triggered in response to the presence of a virus that act to protect the cell or organism.

Genes annotated directly (2):
- C24H12.4 (Helicase C-terminal domain-containing protein;RNA helicase): involved in, IBA
- cul-6 (Cullin-6): involved in, IMP PMID:24945527

Identifier: GO:0051607
Synonyms: antiviral response; defence response to virus; defense response to viruses
Parent terms: is a defense response; is a response to virus
